GO term: hydroxyproline transport
Species: Canis lupus familiaris
Database: Gene Ontology annotations
Description: The directed movement of hydroxyproline into, out of or within a cell, or between cells, by means of some agent such as a transporter or pore.
Identifier: GO:0034589
Synonyms: 4-hydroxyproline transport
Parent terms: is a amino acid transport; is a carboxylic acid transport; is a modified amino acid transport
Aspect: biological process
Evidence codes: IEA electronic annotation

Genes annotated directly (1):
- SLC1A4 (solute carrier family 1 member 4): involved in, IEA
